Organism: Homo sapiens
Source: miEAA, miRPathDB GO Molecular function mature

microRNAs (4):
- hsa-miR-19b-3p
- hsa-miR-6835-3p
- hsa-miR-4727-5p
- hsa-miR-4763-5p

microRNA set: lysophosphatidic acid acyltransferase activity
